# Splat_346, allen brain

Organism: Homo sapiens
Source: Human Reference Atlas ASCT+B tables
Organ: allen brain
References: Siletti, Kimberly et al. 2022. "Transcriptomic diversity of cell types across the adult human brain." bioRxiv. https://doi.org/10.1101/2022.10.12.511898; https://doi.org/10.1101/2022.10.12.511898

Gene markers (2):
LMX1B, ITGA11

Located in: medulla oblongata
